Gene set: LINC00106
Species: Homo sapiens
Database: Enrichr library lncHUB lncRNA Co-Expression
Set type: genes whose expression correlates most with the named gene across public RNA-seq samples
Resource: https://amp.pharm.mssm.edu/lnchub/

Genes (100):
RASGRP4 TSSK4 LENG8 ACCS LRRC37A NPIPB4 INPP5D NPIPB2 FNBP4 ARL17A NUTM2G GOLGA8O ZMYM6 TRIM66 S100Z RGL4 DDX39B LINGO3 AGAP6 LY6G5B TSSK3 BIN2 NPIPB9 DENND4B CSF3R
RBM33 CCNL1 AGO4 NPIPB12 GOLGA8M SPDYE2B FAM186B SRRM2 SPDYE6 ARRDC5 RASGRP2 HNRNPH1 ATG16L2 GAPT ADGRE2 GOLGA8H NFE2 C11orf21 RSKR TRIM73 SPDYE2 MSH5 TSPAN32 CD33 PRAM1
CARD8 GOLGA8R AGAP5 GOLGA8K GOLGA8N FLT3 SEC31B NPIPB3 GOLGA8Q EBLN2 HSH2D OGT KMT2D RNPC3 GAB3 ATP8B4 AKAP17A NKTR SUGP2 CATSPER2 NPIPB6 PLCB2 GOLGA8T MSH5-SAPCD1 SPDYE21
RBM5 NPIPB5 SPN MACROH2A1 DNAH1 TEC NPIPB13 CCDC200 RSRP1 POLG2 ZNF169 AGAP4 MYO15B DNHD1 GOLGA8J FAM229A PNISR CNTRL ARL17B P2RX1 TEX52 LRRC37A2 NPIPB8 PARVG MYO1F
